Cell type: Cancer stem cell, Embryo
Species: Homo sapiens
Database: CellMarker 2.0
Papers: Establishment of hypoxia induction in an in vivo animal replacement model for experimental evaluation of pancreatic cancer. Oncology reports 2014 (PMID 24842335)
Tissue: Embryo
Condition: normal

Marker genes (3):
- CD44 (CD44 molecule (IN blood group)): experiment (PMID 24842335)
- PROM1 (prominin 1): reported as CD133; experiment (PMID 24842335)
- SOX2 (SRY-box transcription factor 2): experiment (PMID 24842335)
